Organism: Homo sapiens
Source: Enrichr library Rummagene signatures
Set type: gene sets mined from supplementary tables of open-access papers
Resource: https://rummagene.com/

Labelled up (408):
CD59, FURIN, PRPF40B, ITPRIPL2, EMX1, LMO2, SNX22, CSF2, PDE7A, GRK6, CFAP57, ELL2, RAP1A, FLT1, RNF19B, SNX11, ARID5B, MAP3K20, PIK3CD, TNFRSF11A, DIPK1A, RGS3, LILRB5, TMEM217B, CMTM6,
TRIB1, BCL6, AHR, IL4R, CEP68, GNA12, MACROD2, POU2AF1, PRR5L, MRC2, RGS20, SYT11, SLAMF6, MFAP5, MCL1, ARHGEF17, HSH2D, TMEM217, SEC14L1, SELENOT, TNIK, MAL, LYRM4, FAM124A, IL6,
ESPL1, SEC11C, ENPP1, RUNX1, RNF125, SEL1L, CYTIP, BMAL2, PTP4A3, LRCH3, CEBPB, MAP2K1, MKNK1, EEIG2, HAAO, ZDHHC14, PPP1R14A, CD79B, SLC2A14, HCST, POC1B-GALNT4, VCL, CISH, CCR4, TMED8,
GCSAM, KLHL13, SAMSN1, RGS14, TCTA, CFLAR, GGT2P, CIITA, TLR4, CD200R1, AIG1, OCEL1, CLEC4A, SH2B2, TICAM2, RAB19, CYP26A1, SNX29, MYCLP1, YPEL3, ARID3B, STK35, HIPK2, VDR, MYCL,
ERO1B, WDFY4, TMEM181, GLDC, GNG2, FAS, ZBTB8A, CLDND1, PLXNC1, LIMS2, IL13RA1, PAK3, AICDA, UBL3, SOCS3, HOMER2, RRAGD, SLFN12, SETBP1, LY75, EEPD1, SLC2A3, CPEB2, CRB2, BLOC1S6,
KMO, LCP2, SLC9A7, SEMA4C, PDCD1LG2, KIF13B, ARID5A, TNFRSF14, SIPA1L1, CASK, SNX8, BPGM, UBE2J1, SDC4, APBB1IP, PIK3R5, MEF2A, MTMR10, DNAH8, TSPYL5, TARS2, GGTLC3, EHF, PTGIR, BCL7A,
JADE3, MAPKAPK3, ZBTB38, ATP1B2, DOK1, KLF13, LY75-CD302, DNAJB6, ANKRD39, GJB2, NET1, SCN4A, TFPI2, ELL3, RTTN, SFMBT2, TRIM16, LILRA3, FOXO3, LRRK1, TSPAN33, LARP4B, ST3GAL1, HLX, SIGLEC16,
FCER2, CARD9, CCDC126, DUSP6, CCNG2, AUH, SOBP, CD69, GFI1, LILRB2, JAML, GBF1, TTC39C, KIAA1549L, BPNT1, SZRD1, GNG8, RALB, PAOX, ALAD, TAGLN2, GGT1, XBP1, SLC47A2, SUOX,
WHAMM, STAMBPL1, GRAMD1B, SLC4A5, NECAP2, SLC37A3, MSC, TPRG1, BATF, MYO7B, CHSY1, SCARB1, CCL17, CCL22, ZC3H12D, SLC20A1, GLT1D1, ZNF286A, CNR2, PDE4D, KDM4C, CD80, SIGLEC10, RGS1, ADAR,
NICN1, OAS1, LIMA1, SYPL1, ILRUN, ZNF281, TOX2, DAPK1, TNFSF11, TRIM16L, RBM47, FUT7, MOB3C, IL2RB, RAB29, USP46, TTPAL, CLEC4G, MMD, CLIC6, STK38L, ANTXR2, SREBF1, EPHB1, GLUL,
HIVEP3, MEF2C, NFIL3, BCL2L1, SYT17, NTRK2, ESPNL, GAS7, ADA, CHDH, IGSF3, MAOA, EVI2A, LILRB1, GCNT2, CD247, ABLIM2, RPS6KA2, SLA, ZNF267, SH3GL1, LOXL3, MYH9, KCNJ11, LRRC32,
RGS9, RIMKLB, SYS1, SNX29P2, GGTLC2, JCHAIN, GPR15, QSOX1, COPA, PLD6, TREML2, ERCC6L2, CYB5R3, CCDC88B, CLIP2, MYLIP, SOCS1, DPF1, PLAG1, DENND5A, MGAT1, KYNU, FKBP15, JAKMIP1, CAMK1D,
ICAM1, RNF144A, NLRP4, LILRA4, TERF2, CD200R1L, TMEM200A, VAT1L, SLC39A8, TESC, SLC47A1, TRAPPC5, JUN, TOM1, PM20D1, BATF3, MAK, MAP3K14, SGSH, ATP6V0A2, LCP1, GPR183, ENPP3, ATP2B1, GAS6,
TIAM2, SLFN12L, WSB2, IL17RB, GGTLC1, ZNF286B, VAMP5, ITGAL, TBC1D8, TMOD1, PBX3, SLC16A4, MISFA, A4GALT, CYP1B1, RAB11FIP4, PARM1, TRAM2, RNF19A, SIRPA, SLC46A3, DENND3, PPP1R16B, GLS, SLAMF1,
TRPV3, LILRA1, CTNNAL1, IL5RA, DOCK10, SLC1A1, ST8SIA4, CD209, AP1B1, NCALD, RAB35, RFX5, SMARCA2, ZNF532, ZNF878, LILRA6, SEL1L3, TMEM273, COQ8A, LPXN, AFF3, RHOF, ISG20, CCR2, ADTRP,
NEIL1, SIGLEC11, SNTB1, RAB33A, SYNGR1, KCNMA1, MLKL, EFHC1, SLC41A1, HSBP1L1, CYSLTR1, EPHB3, MPZL2, RASA3, CYP1A1, ATP8A1, GALNT4, SLC26A9, GGT3P, GLRX, MFHAS1, ST3GAL5, CENPV, CCR7, CACNA1D,
PASK, EVI2B, LILRA2, SLC30A4, SPINT2, S1PR2, PRR7, HS3ST1

Gene set: PMC9566906-jci-132-156254-s124.xlsx-Fig3 CD40L stimulation-CD40L Stimulation UP Vs CD40L IL-4 Stimulation
Study: PMC9566906
